FOXP2 (forkhead box P2)
Homo sapiens, ChEA3 tissue library, skin

Content: genes co-expressed with the factor in samples of this tissue

Co-expressed genes (300):
STK31, SYCP3, TBR1, PPIL6, ABC7-42418200C9.1, RHD, CD3G, KLLN, ANKS4B, GDPGP1, MIR9-1HG, SYT12, SERAC1, ZNF66, GPLD1, NOVA1, C16orf54, HNF1B, DAW1, ZNF333, DLX6, AC083899.1, ZNF414, LLNLF-187D8.1, MMACHC,
FAM110D, ALG14, PCDHB1, CRB1, CFAP157, KCNMB1, TRIM72, RP11-451G4.2, AFMID, SLC25A48, MS4A2, ADRB1, RP11-628J14.1, MYO3B, NIFKP4, CDKL1, CELF5, HIF3A, CSF2RA, SUZ12P1, MS4A10, PGBD4, GRIA4, GCM1, RSRC1,
RPS3AP46, GPR35, DPP6, SLC26A4, CELF4, RP11-154D6.2, CNR2, AC091493.1, GBP1P1, CNDP1, PCSK6, LRRC37A, RP4-569D19.5, RPS2P45, PPIAL4G, CACNA1D, PIGX, LMO3, NEUROD1, PDE11A, RP11-354K4.1, LRRC4C, RP1-34L19.1, MTHFD2P1, UBTFL11,
SULT1A1, EMX2, ARHGAP44, ZNF578, ZNF268, MARVELD2, HMGN1P14, RP5-928E24.4, PCNX2, PCDH17, CNKSR2, HTATSF1P1, SCUBE1, ZNF320, ZNF688, H2BC26, XKR4, SIAE, EFR3B, CTD-2062F14.2, RHOXF2B, PCDHGB6, LILRA5, PTGIR, OPRK1,
KCNJ3, AMER3, U2AF1L4, ZNF70, TFAP4, SLC29A4, SCRG1, FOXB1, RP5-994D16.11, RP11-503N18.5, ZNF652, SHOX, NPAS3, SLC3A1, MOGAT3, ZNF527, TMC5, FBXO48, ZBTB20, LGI1, NEK5, CACNA1A, BTBD7P1, RPGRIP1, TTC39C,
LYPD4, ZNG1E, RP11-484L7.1, NOX4, FAM76A, AC008686.1, SFI1, AC004386.4, KLHL30, CAMK2B, MIA2, ZNF200, AC002429.5, HES7, LRRC74B, PPM1N, RAB2B, C9orf78, FMR1, FBXL17, RBM20, SLITRK4, ZSWIM1, C10orf67, RP11-93O17.2,
RND1, PDGFA, RSKR, RP11-113I24.1, RIPPLY3, ZNF891, LIN52, CHST5, KB-1980E6.2, GPR83, RIC3, AICDA, SIX3, PER2, SLC5A5, ELAVL3, ZBTB25, CCNDBP1, SAMD3, KCNJ15, BCDIN3D, CD47, USF1, TNIP3, PEAK3,
RP11-350G24.2, RP11-820K3.2, CTC1, GPALPP1, RNASEH2B, ZNF285, ZNF397, MIGA1, TPH1, DOK2, UBTFL9, SLC60A2P1, MARVELD3, ADNP, IL1RAPL1, ZC2HC1C, PIAS2, DAAM1, ZNF284, PAK3, GPATCH2, GPR85, SPATA17, CCNB3P1, MTND5P22,
SRGAP2B, RPL37P21, BTG4P1, AL133475.1, CYP3A137P, AC005176.3, H2ACP1, RP11-586K12.7, TSPY23P, RP4-608O15.4, RP11-317O24.3, LSM1P2, RP11-475F14.1, AC137527.2, RP4-562D20.2, WI2-2221J1.1, TRDJ1, UBDP1, IGLVI-42, LLNLF-191E4.2, RP11-651H2.1, TRAPPC2P10, RP11-373F14.2, RP11-56L13.6, AL135842.1,
IGHVIII-67-3, MRPS18BP1, CYP3A54P, CTD-3093M3.1, HNRNPA1P54, KB-1582A10.2, RP11-598G2.1, IGHV3-50, GU182338.2, GU182352.6, ELOCP12, ELOCP6, AC137675.1, IGHVIII-67-2, AC098784.1, RP11-726G23.8, USP9YP18, RP11-27G13.5, RP11-1081L13.5, CTD-3216D2.4, IGLV3-31, RP4-655C5.7, RP11-5K16.3, RAB9AP5, AC007967.2,
RP11-373F14.1, RP11-192I24.1, RP11-407A16.8, KRTAP9-10P, RP11-677O4.5, DNAJC19P2, RP11-269M20.2, RP11-413N13.1, USP9YP16, USP9YP33, RP11-529J17.5, RP11-586K12.5, IGHVIII-26-1, TSPY14P, RP11-284H12.1, LL22NC03-102D1.16, AC009892.2, IGHVIII-5-1, AC126407.1, AL049872.1, IGHVII-67-1, NUP210P2, REXO1L9P, RP11-483E23.5, RP5-837O21.8,
ELOCP9, AC097463.2, RP1-81D8.6, ELOCP10, ELOCP34, RP11-468N14.8, ZNF483, IGKV3-34, AC010518.3, TRAPPC2P8, RP11-395E19.5, SSX14P, CTD-2057D4.2, RP11-1437A8.2, AC006445.1, RP11-76H14.5, AC005042.1, AC006499.9, AC008622.1, AC009121.1, AC011380.1, AC012363.1, AC016734.1, AC018902.1, AC022210.1
